Organism: Homo sapiens
Source: miEAA, miRPathDB GO Cellular component mature

microRNAs (1):
- hsa-miR-92b-3p

microRNA set: integrin alphav-beta8 complex
